Organism: Dictyostelium discoideum
Source: Gene Ontology annotations
Aspect: biological process
Further genes annotated only to more specific terms: 733
Evidence codes: IC inferred by curator; IEA electronic annotation

Genes annotated directly (4):
- rexo1 (RNA exonuclease 1): acts upstream of or within, IC
- rexo2-2 (RNA exonuclease 2): acts upstream of or within, IC | involved in, IEA
- rexo2-1 (RNA exonuclease 2): acts upstream of or within, IC | involved in, IEA
- rnaseh2a (RNase H2 subunit A): acts upstream of or within, IC | involved in, IEA

Genes annotated directly: involved in, IEA (11):
exosc10 DDB_G0270384 DDB_G0273137 DDB_G0295737 DDB_G0277375 DDB_G0275633 DDB_G0273617 DDB_G0277705 DDB_G0274847 DDB_G0278945 ncbp1

GO term: RNA metabolic process
The cellular chemical reactions and pathways involving RNA, ribonucleic acid, one of the two main type of nucleic acid, consisting of a long, unbranched macromolecule formed from ribonucleotides joined in 3',5'-phosphodiester linkage.
Identifier: GO:0016070
Synonyms: RNA metabolism
Parent terms: is a nucleic acid metabolic process
Child terms with annotated genes: mitochondrial RNA metabolic process (20); tRNA metabolic process (169); RNA catabolic process (93); RNA modification (123); miRNA metabolic process (2); mRNA metabolic process (244); rRNA metabolic process (171); snRNA metabolic process (33); sno(s)RNA metabolic process (10); RNA biosynthetic process (641); RNA repair (2); antisense RNA metabolic process (1); RNA decapping (9)
